Gene list: Antigens, Dermatophagoides
Species: Homo sapiens
Database: Harmonizome dataset CTD Gene-Chemical Interactions
Link: http://ctdbase.org/detail.go?type=chem&acc=D039741
Set type: chemical
Association: gene-chemical associations by manual literature curation
Measurement: association by literature curation

Genes (20):
- TSLP (thymic stromal lymphopoietin)
- IL13 (interleukin 13)
- CCL5 (C-C motif chemokine ligand 5)
- IL3 (interleukin 3)
- TGFA (transforming growth factor alpha)
- CCL11 (C-C motif chemokine ligand 11)
- IL17A (interleukin 17A)
- IL1B (interleukin 1 beta)
- TAC1 (tachykinin precursor 1)
- CXCL8 (C-X-C motif chemokine ligand 8)
- BMPR2 (bone morphogenetic protein receptor type 2)
- IFNG (interferon gamma)
- IL2 (interleukin 2)
- IL5 (interleukin 5)
- IL2RA (interleukin 2 receptor subunit alpha)
- CSF2 (colony stimulating factor 2)
- TNF (tumor necrosis factor)
- CCL24 (C-C motif chemokine ligand 24)
- IL4 (interleukin 4)
- IL12B (interleukin 12B)
